Organism: Caenorhabditis elegans
Source: Gene Ontology annotations
Aspect: cellular component
Evidence codes: IBA biological aspect of ancestor; IEA electronic annotation

Genes annotated directly (4):
- che-11 (WD_REPEATS_REGION domain-containing protein): part of, IEA
- dyf-2 (WD repeat-containing protein dyf-2): part of, IEA
- ift-20 (Intraflagellar transport protein 20 homolog): part of, IBA
- osm-1 (Intraflagellar transport protein osm-1): part of, IEA

Further genes annotated to more specific terms (15):
che-13 daf-10 dyf-1 dyf-11 dyf-13 dyf-3 dyf-6 ift-139 ift-43 ift-74 ift-81 ifta-1 ifta-2 osm-5 osm-6

GO term: intraciliary transport particle
A nonmembrane-bound oligomeric protein complex that participates in bidirectional transport of molecules (cargo) along axonemal microtubules.
Identifier: GO:0030990
Synonyms: intraflagellar transport complex; intraflagellar transport particle
Parent terms: is a protein-containing complex
Child terms with annotated genes: intraciliary transport particle A (6); intraciliary transport particle B (14)
